Organism: Mus musculus
Source: Alliance of Genome Resources disease annotations
Evidence codes: IEA electronic annotation

Associated genes (1):
- Pigb (phosphatidylinositol glycan anchor biosynthesis, class B): implicated via orthology, IEA based on PIGB (Hsa)

Disease: acrofrontofacionasal dysostosis 1
An acrofrontofacionasal dysostosis that is characterized by intellectual disability, short stature, hypertelorism, broad notched nasal tip, cleft lip palate, postaxial camptobrachypolysyndactyly, fibular hypoplasia and anomalies of foot structure.
Identifier: DOID:0060226
Synonyms: acro fronto facio nasal dysostosis; acrofrontofacionasal dysostosis syndrome; AFFN dysostosis; cleft lip-palate with frontonasal dysostosis and postaxial polysyndactyly; polysyndactyly, postaxial, frontonasal dysostosis, and cleft lip-palate; Richieri-Costa-Colletto syndrome
Parent terms: is a acrofrontofacionasal dysostosis
